TEX35
Homo sapiens, miEAA, miRTarBase mature

microRNAs (7):
- hsa-miR-127-5p
- hsa-miR-186-5p
- hsa-miR-205-5p
- hsa-miR-3671
- hsa-miR-4786-3p
- hsa-miR-607
- hsa-miR-7843-3p
